Organism: Schizosaccharomyces pombe
Source: PomBase single-locus phenotype annotations

Genes whose perturbation gives this phenotype (1):
- chk1 (protein kinase Chk1): chk1delta (deletion, western blot used in manual assertion) PMID:16252005

Phenotype: decreased protein level during cellular response to ionizing radiation
A cell phenotype observed in the vegetative growth phase of the life cycle in which the amount of protein measured in a cell during a cellular response to ionizing radiation is lower than normal. Total protein or a specific protein may be affected.
Identifier: FYPO:0004190
Synonyms: decreased protein level during cellular response to ionizing radiation during vegetative growth; reduced protein level during cellular response to ionizing radiation
Parent terms: is a decreased protein level during vegetative growth
